Organism: Homo sapiens
Source: Harmonizome dataset HMDB Metabolites of Enzymes
Set type: metabolite
Association: protein-metabolite associations by manual literature curation
Measurement: association by literature curation

Genes (34):
SLC27A1 LIPF CETP PNLIPRP1 MOGAT3 P4HB LIPC APOC3 LIPA PLB1 MOGAT1 MGLL LIPE MTTP LIPG DGAT1 CPT1B CEL LPL APOE PNPLA4 APOA5 APOA4 MOGAT2 CD36
APOA1 CPT1A PNLIP CES1 PNLIPRP2 PNPLA3 DGAT2 CPT2 APOB

Gene set: TG(20:5(5Z,8Z,11Z,14Z,17Z)/22:0/20:5(5Z,8Z,11Z,14Z,17Z))
Link: http://www.hmdb.ca/metabolites/HMDB55705
